Organism: Arabidopsis thaliana
Source: Gene Ontology annotations
Aspect: cellular component
Evidence codes: IBA biological aspect of ancestor; IEA electronic annotation

Genes annotated directly (3):
- AT2G19080 (metaxin-like protein): part of, IEA; IBA
- AT3G11070 (Outer membrane OMP85 family protein): part of, IBA
- AT5G05520 (Outer membrane OMP85 family protein): part of, IBA

GO term: SAM complex
A large complex of the mitochondrial outer membrane that mediates sorting of some imported proteins to the outer membrane and their assembly in the membrane; functions after import of incoming proteins by the mitochondrial outer membrane translocase complex.
Identifier: GO:0001401
Synonyms: mitochondrial sorting and assembly machinery complex; TOB complex
Parent terms: is a mitochondrial outer membrane translocase complex
